Organism: Sus scrofa
Source: Gene Ontology annotations
Aspect: cellular component
Evidence codes: IBA biological aspect of ancestor; IDA direct assay; IEA electronic annotation; ISS sequence or structural similarity

Genes annotated directly (5):
- CDH5 (cadherin 5): located in, ISS
- PKP4 (plakophilin 4): located in, ISS
- VCL (vinculin): located in, ISS; IEA
- GJA1: located in, IDA (part of epithelial cell of thyroid gland) PMID:7593302; IEA
- DSG1 (desmoglein 1): colocalizes with, IEA | located in, ISS

Genes annotated directly: is active in, IBA (29):
- A0A287ARG9
- A0A287BK01
- A0A287BN90
- A0A5G2QF80
- DLG2 (discs large MAGUK scaffold protein 2)
- EPB41L1 (erythrocyte membrane protein band 4.1 like 1)
- F1RMG9
- F1SKR1
- F1SKR2
- FRMD1 (FERM domain containing 1)
- FRMD6 (FERM domain containing 6)
- HSPG2 (heparan sulfate proteoglycan 2)
- KIRREL3 (kirre like nephrin family adhesion molecule 3)
- LIMS1 (LIM zinc finger domain containing 1)
- LIMS2 (LIM zinc finger domain containing 2)
- LIN7A (lin-7 homolog A, crumbs cell polarity complex component)
- LIN7B (lin-7 homolog B, crumbs cell polarity complex component)
- LOC100512905
- LOC106504436 (myeloid-associated differentiation marker)
- LOC110261043
- LPXN (leupaxin)
- MPP2 (MAGUK p55 scaffold protein 2)
- MPP3 (MAGUK p55 scaffold protein 3)
- MPP7 (MAGUK p55 scaffold protein 7)
- MYADM (myeloid associated differentiation marker)
- NPHS1 (NPHS1 adhesion molecule, nephrin)
- PALS2 (protein associated with LIN7 2, MAGUK p55 family member)
- PDZD11 (PDZ domain containing 11)
- PERP (p53 apoptosis effector related to PMP22)

Genes annotated directly: located in, IEA (95):
- ACTB (actin beta)
- ACTG1 (actin gamma 1)
- AFDN
- APOLD1 (apolipoprotein L domain containing 1)
- ARHGEF6 (Rac/Cdc42 guanine nucleotide exchange factor 6)
- CADM1 (cell adhesion molecule 1)
- CD2AP (CD2 associated protein)
- CD3E (CD3 epsilon subunit of T-cell receptor complex)
- CD53 (CD53 molecule)
- CDC42 (cell division cycle 42)
- CDH2 (cadherin 2)
- CDH24 (cadherin 24)
- CDH4 (cadherin 4)
- CLDN1 (claudin 1)
- CLIC4 (chloride intracellular channel 4)
- CORO1A (coronin 1A)
- CTNNA1 (catenin alpha 1)
- CTNNB1 (catenin beta 1)
- CTNND1 (catenin delta 1)
- CXADR (CXADR Ig-like cell adhesion molecule)
- DNMBP (dynamin binding protein)
- DSC3 (desmocollin 3)
- DSG3 (desmoglein 3)
- DSP (desmoplakin)
- EPPK1 (epiplakin 1)
- ESAM (endothelial cell adhesion molecule)
- F11R (F11 receptor)
- FLOT1 (flotillin 1)
- FLRT1 (fibronectin leucine rich transmembrane protein 1)
- FLRT2 (fibronectin leucine rich transmembrane protein 2)
- FLRT3 (fibronectin leucine rich transmembrane protein 3)
- GAB1 (GRB2 associated binding protein 1)
- GJB3
- HEG1 (heart development protein with EGF like domains 1)
- IQGAP1 (IQ motif containing GTPase activating protein 1)
- IQGAP3 (IQ motif containing GTPase activating protein 3)
- ITGAL (integrin subunit alpha L)
- ITGB3 (integrin subunit beta 3)
- JAM2 (junctional adhesion molecule 2)
- JAM3 (junctional adhesion molecule 3)
- JCAD (junctional cadherin 5 associated)
- JUP
- KIF13B (kinesin family member 13B)
- KIRREL1 (kirre like nephrin family adhesion molecule 1)
- KRT8 (keratin 8)
- LAMA1 (laminin subunit alpha 1)
- LCK (LCK proto-oncogene, Src family tyrosine kinase)
- LCP2 (lymphocyte cytosolic protein 2)
- LIN7C (lin-7 homolog C, crumbs cell polarity complex component)
- LOC102166225 (nephrocystin-4)
- MAP2K2 (mitogen-activated protein kinase kinase 2)
- MAPK15 (mitogen-activated protein kinase 15)
- ME3 (malic enzyme 3)
- MICALL2 (MICAL like 2)
- MLC1 (modulator of VRAC current 1)
- MYH2 (myosin, heavy chain 2, skeletal muscle, adult)
- NCK1 (NCK adaptor protein 1)
- NGFR (nerve growth factor receptor)
- NPHP1 (nephrocystin 1)
- NPHS2 (NPHS2 stomatin family member, podocin)
- P2RX7 (purinergic receptor P2X 7)
- PAK2 (p21 (RAC1) activated kinase 2)
- PARD3 (par-3 family cell polarity regulator)
- PCDH12 (protocadherin 12)
- PDXP (pyridoxal phosphatase)
- PECAM1 (platelet and endothelial cell adhesion molecule 1)
- PIK3R1 (phosphoinositide-3-kinase regulatory subunit 1)
- PKP2 (plakophilin 2)
- PLEKHA7 (pleckstrin homology domain containing A7)
- PRKCG (protein kinase C gamma)
- PRKCH (protein kinase C eta)
- PTPN6 (protein tyrosine phosphatase non-receptor type 6)
- PTPRJ (protein tyrosine phosphatase receptor type J)
- PTPRM (protein tyrosine phosphatase receptor type M)
- PTPRU (protein tyrosine phosphatase receptor type U)
- RAB13 (RAB13, member RAS oncogene family)
- RHO (rhodopsin)
- RPGRIP1L (RPGRIP1 like)
- SCRIB (scribble planar cell polarity protein)
- SDCCAG8 (SHH signaling and ciliogenesis regulator SDCCAG8)
- SGCA (sarcoglycan alpha)
- SKAP1 (src kinase associated phosphoprotein 1)
- SLC2A2 (solute carrier family 2 member 2)
- SPECC1L (sperm antigen with calponin homology and coiled-coil domains 1 like)
- SRC (SRC proto-oncogene, non-receptor tyrosine kinase)
- SV2A (synaptic vesicle glycoprotein 2A)
- TEK (TEK receptor tyrosine kinase)
- THEMIS (thymocyte selection associated)
- TIAM1 (TIAM Rac1 associated GEF 1)
- VANGL2 (VANGL planar cell polarity protein 2)
- VAV1 (vav guanine nucleotide exchange factor 1)
- WAS (WASP actin nucleation promoting factor)
- WASF2 (WASP family member 2)
- XIRP2 (xin actin binding repeat containing 2)
- YAP1 (Yes1 associated transcriptional regulator)

Genes annotated directly: is active in, IBA | located in, IEA (11):
- AMTN (amelotin)
- USP53 (ubiquitin specific peptidase 53)
- HEPACAM (hepatic and glial cell adhesion molecule)
- KIRREL2 (kirre like nephrin family adhesion molecule 2)
- RASIP1 (Ras interacting protein 1)
- PTK7 (protein tyrosine kinase 7 (inactive))
- EPB41L3 (erythrocyte membrane protein band 4.1 like 3)
- TMEM47 (transmembrane protein 47)
- MAGI1 (membrane associated guanylate kinase, WW and PDZ domain containing 1)
- MAGI3 (membrane associated guanylate kinase, WW and PDZ domain containing 3)
- DES (desmin)

Genes annotated directly: colocalizes with, IEA (4):
ADAM17, FGFR4, ITGA5, TRPC4

Further genes annotated to more specific terms (256):
A0A5G2QWZ7, GJC1, CLDN7, NECTIN3, KAZN, RAPGEF2, CDH11, VEGFA, PDLIM3, PATJ, CCDC85C, CLDN9, GJB1, A0A5G2RAP4, AJM1, A0A8W4FD93, CCND1, EPHA2, GJA4, CCDC85B, PPL, CRB3, CLDN20, CDSN, SAPCD2,
MAP3K1, CLDN17, ADAM10, A0A5G2QNQ2, PDLIM7, TSPAN33, PDLIM2, POPDC3, CDH9, ANK3, JAG1, CLDN18, A0A5G2QVP8, UBA1, GJB2, A0A8W4FG12, CD99L2, SHROOM4, LIMD1, ARHGAP17, EHD4, EPB41L4A, STARD10, PARD6A, TLN1,
PARD3B, IGSF5, CLDN4, MYH9, TACSTD2, LUZP1, AMOT, GJE1, PARD6G, GJB7, CDH6, ILDR2, PALS1, NOTCH1, CDH1, TRAF4, ABCC2, RND1, KIF14, SLC31A1, CLDN19, AHI1, PDLIM1, ITGB6, SHROOM2,
PKP1, NIBAN2, CELSR3, NECTIN1, TP53BP2, CDH3, CDH20, TJP1, CDH22, ALOX15B, DSG4, DSC2, RAP2C, GJA9, ZYX, CGN, MPDZ, FAT2, ADD1, C1QTNF5, RIGI, GJA8, GJB6, CDH13, CLMP,
MARVELD2, PANX2, ATP1B1, WTIP, CDC42EP4, PDLIM4, EVPL, MSN, SGSM3, NF2, CCDC85A, TMIGD1, CLDN23, WNK4, FRMD5, SPTAN1, FLOT2, MPP4, DLL1, GJC2, ILDR1, AHNAK, GJD2, WWTR1, TBCD,
CGNL1, PTPN3, SPTBN4, JAML, CDH17, NEXN, CDH19, GJA3, CLDN5, PGM5, CRB2, CADM4, CTNNA3, CALB2, FRMD4A, PDCD6IP, CLDN8, TJP2, NDRG1, GJC3, GJA10, TRPC6, CLDN25, OCLN, PANX1,
FRMD4B, CLDN10, SYMPK, GJB5, PKP3, A0A287B9M0, EFNA5, MARVELD3, RHOA, SIRT2, ITGB1, CCDC88C, CLDN11, SH3BP1, FLCN, KIFC3, VEZT, A0A8W4FKP1, PTPN4, NECTIN2, CDCA3, SPTBN2, OCEL1, CNTNAP1, DPP4,
A0A5G2QLA5, VAMP5, SIPA1L3, TMEM204, UBN1, CLDN16, ASH1L, CRB1, FERMT2, WNK3, CDH10, NECTIN4, PANX3, CTNND2, CLDN2, EPB41L4B, MYH1, GJA5, APC, EPCAM, FBF1, CDH18, FXYD1, AOC1, CLDN22,
TNK2, CLDN15, EPB41L5, ARVCF, ERBIN, GJD4, A0A5G2QTZ8, PARD6B, ARHGEF2, SSX2IP, DLG5, CTNNA2, CCN3, SCN5A, CYTH3, CDH7, PVR, DSG2, F1SNX3, CDH12, PNN, RDX, SMAD7, RANGRF, MYO1E,
POF1B, AMOTL2, RAP2B, BAIAP2L2, PDLIM5, VASP, TJP3, EZR, CDH15, CLDN14, LSR, VAPA, CDK4, TGFBR1, NRAP, DSC1, MICALL1, FHOD1, I3LDL2, FRMPD2, KLHL24, POPDC2, AMOTL1, POPDC1, PLPP3,
SHROOM1, PKN2, GJB4, ECT2, CYTH1, CLDN6

GO term: cell-cell junction
A cell junction that forms a connection between two or more cells of an organism; excludes direct cytoplasmic intercellular bridges, such as ring canals in insects.
Identifier: GO:0005911
Synonyms: intercellular junction
Parent terms: is a anchoring junction
Child terms with annotated genes: adherens junction (137); fascia adherens (8); gap junction (28); desmosome (28); paranodal junction (5); filtration diaphragm (4); apical junction complex (135); cell-cell contact zone (40); intercellular canaliculus (3); tight junction (121)
